# mir193a

Organism: Homo sapiens
Source: Harmonizome dataset GeneRIF Biological Term Annotations
Set type: biological term
Association: gene-biological term associations from literature-supported statements describing functions of genes
Measurement: association by literature curation

Genes (15):
ILF3, KIT, KRAS, MAX, MIR181A1, MIR193A, MIR193B, MIR33A, MIR9-3, NKIRAS1, PLAU, RARB, RUNX1, RUNX1T1, RXRA
